Organism: Rattus norvegicus
Source: Gene Ontology annotations
Aspect: biological process
Evidence codes: IEA electronic annotation

Genes annotated directly (2):
- Cad (carbamoyl-phosphate synthetase 2, aspartate transcarbamylase, and dihydroorotase): involved in, IEA
- Dhodh (dihydroorotate dehydrogenase): involved in, IEA

Further genes annotated to more specific terms (42):
Cmpk2 Thtpa Cdadc1 Nme1 Tbpl1 Dut Tk1 Ctps2 Cmpk1 Upp1 Nme4 Slc25a19l1 Nme7 Tyms Rrm1 Ctps1 Tpk1 Slc4a7 Dck Shmt1 Nme2 Ak9 Uck1 Umps ENSRNOG00000062879
Slc19a3 Slc19a2 Cps1 Nme3 Cda Dtymk Mtor Upp2 Uckl1 Slc25a19 Dctd Dhfr Rrm2 Uck2 Nme6 Nme5 Uprt

GO term: pyrimidine-containing compound biosynthetic process
The chemical reactions and pathways resulting in the formation of a pyrimidine-containing compound, i.e. any compound that contains pyrimidine or a formal derivative thereof.
Identifier: GO:0072528
Synonyms: pyrimidine and derivative biosynthetic process; pyrimidine-containing compound anabolism; pyrimidine-containing compound biosynthesis; pyrimidine-containing compound formation; pyrimidine-containing compound synthesis
Parent terms: is a biosynthetic process; is a pyrimidine-containing compound metabolic process
Child terms with annotated genes: pyrimidine nucleotide biosynthetic process (34); pyrimidine-containing compound salvage (8); pyrimidine nucleobase biosynthetic process (11); thiamine-containing compound biosynthetic process (6); pyrimidine nucleoside biosynthetic process (4)
